Organism: Rattus norvegicus
Source: Rat Genome Database disease ontology annotations
Evidence codes: ISO sequence orthology; ISS sequence or structural similarity

Genes annotated directly (2):
- Mutyh (mutY DNA glycosylase): ISO from ClinVar
- Spg7 (SPG7 matrix AAA peptidase subunit, paraplegin): ISS from MouseDO

Disease: hereditary spastic paraplegia 7
A hereditary spastic paraplegia that is characterized by slowly progressive onset, usually between 18-60 years of age, and generally more severe spasticity and has material basis in mutation in the SPG7 gene on chromosome 16q24.
Identifier: DOID:0110816
Synonyms: autosomal recessive spastic paraplegia 7; hereditary spastic paraplegia, paraplegin type; spastic paraplegia 7; spastic paraplegia type 7; SPG7
Parent terms: is a autosomal recessive disease; is a hereditary spastic paraplegia
